Gene list: DUSP5
Species: Homo sapiens
Database: Harmonizome dataset DEPOD Substrates of Phosphatases
Description: dual specificity phosphatase 5. The protein encoded by this gene is a member of the dual specificity protein phosphatase subfamily. These phosphatases inactivate their target kinases by dephosphorylating both the phosphoserine/threonine and phosphotyrosine residues. They negatively regulate members of the mitogen-activated protein (MAP) kinase superfamily (MAPK/ERK, SAPK/JNK, p38), which are associated with cellular proliferation and differentiation. Different members of the family of dual specificity phosphatases show distinct substrate specificities for various MAP kinases, different tissue distribution and subcellular localization, and different modes of inducibility of their expression by extracellular stimuli. This gene product inactivates ERK1, is expressed in a variety of tissues with the highest levels in pancreas and brain, and is localized in the nucleus. [provided by RefSeq, Jul 2008] (NCBI Entrez Gene Database, 1847)
Link: http://www.koehn.embl.de/depod/showp.php?gene=DUSP5
Set type: phosphatase
Association: substrate-phosphatase associations from curation of literature and protein informatics databases
Measurement: association by data aggregation

Genes (2):
- MAPK3 (mitogen-activated protein kinase 3)
- MAPK1 (mitogen-activated protein kinase 1)
